Disease: acute pancreatitis
Species: Mus musculus
Database: Rat Genome Database disease ontology annotations
Description: A pancreatitis that is characterized by inflammation of the pancreas over a short period of time and has symptoms of severe abdominal pain, nausea, vomiting, diarrhea, fever, and shock.
Identifier: DOID:2913
Parent terms: is a pancreatitis
Child terms with annotated genes: acute necrotizing pancreatitis (39); Acute Experimental Pancreatitis (34)
Evidence codes: IEP expression pattern; ISO sequence orthology

Genes annotated directly (20):
- Arf1 (ARF GTPase 1): treatment, IEP PMID:22570480
- Birc5 (baculoviral IAP repeat-containing 5): ISO PMID:19726343
- Bmi1 (Bmi1 proto-oncogene, polycomb ring finger): IEP PMID:19585519
- Cck (cholecystokinin): disease progression, ISO PMID:11185710
- Cd163 (CD163 antigen): ISO PMID:26339412
- Cftr (CF transmembrane conductance regulator): ISO from ClinVar PMID:10376575
- Cx3cl1 (C-X3-C motif chemokine ligand 1): treatment, ISO PMID:22213034
- Dnase1l3 (deoxyribonuclease 1-like 3): ISO from ClinVar PMID:25741868
- F3 (coagulation factor III, tissue factor): ISO PMID:27923687
- F7 (coagulation factor VII): treatment, ISO PMID:17506000
- Il10 (interleukin 10): ISO PMID:27173345
- Irf9 (interferon regulatory factor 9): ISO PMID:32462510
- Kit (Kit proto-oncogene receptor tyrosine kinase): ISO PMID:23599644
- Lep (leptin): ISO PMID:26634430
- Mir155 (microRNA 155): severity, ISO PMID:29937734; ISO PMID:30497068
- Mtnr1b (melatonin receptor 1B): ISO PMID:12510864
- Reg3a (regenerating islet-derived 3 alpha): severity, ISO PMID:19129610
- Reg3b (regenerating islet-derived 3 beta): severity, ISO PMID:18437087
- Tlr4 (toll-like receptor 4): IEP PMID:18436016
- Trem1 (triggering receptor expressed on myeloid cells 1): ameliorates, ISO PMID:19787284 | severity, IEP PMID:26250893

Shown not to apply (1):
- Il10 : no association, ISO PMID:27173345

Further genes annotated to more specific terms (65):
Atp2a2, Tlr9, Cd59a, Calca, Tbxas1, Cdkn1a, Tnfrsf1b, Parp1, Nfkbia, Btg2, Tnf, Pthlh, Kras, Il6, Lamp2, Mdm2, Fasl, Nos1, Ptafr, Il1rn, Becn1, Mmp2, C5ar1, Extl3, Vwf,
Serpinf1, Tlr2, Ednra, Ctsb, Pdx1, Procr, Hc, Tacr1, Cxcl1, Il1b, Serpine1, Proc, Cd59b, Rela, Serpinc1, Map1lc3a, Adcyap1, Serpinf2, Il17a, Hmgb1, Kmo, Serping1, Cd46, Cxcl2, Reg1,
Mif, Fas, Spink1, Selp, Icam1, Gss, Nos2, Tnfrsf1a, Bcl2l1, Arg1, Jak1, Ccl2, Il4, Hspa5, Casp3
